# poly-pyrimidine tract binding

Organism: Homo sapiens
Source: miEAA, miRPathDB GO Molecular function mature

microRNAs (9):
- hsa-miR-125b-5p
- hsa-miR-186-5p
- hsa-miR-4467
- hsa-miR-604
- hsa-miR-615-3p
- hsa-miR-657
- hsa-miR-708-5p
- hsa-miR-877-3p
- hsa-miR-888-3p
